# Otop1

Organism: Mus musculus
Source: miEAA, miRTarBase mature

microRNAs (4):
- mmu-miR-1906
- mmu-miR-214-3p
- mmu-miR-3473c
- mmu-miR-761
